CCL8 (Homo sapiens): relations recorded in curated interaction databases

CCL8 interacts with ACKR1 (HPRD) [PMID 13679391]; ACKR2 (BioGRID/HPRD) [PMID 9405404]; ACKR4 (DIP/HPRD) [PMID 10734104]; CCL11 (IntAct/BioGRID) [PMID 28381538]; CCL13 (IntAct/BioGRID) [PMID 28381538]; CCL2 (IntAct/BioGRID) [PMID 28381538]; CCL26 (IntAct/BioGRID) [PMID 28381538]; CCL5 (IntAct) [PMID 28381538]; CCR1 (DIP/HPRD) [PMID 9115216]; CCR2 (DIP/HPRD) [PMID 9115216, 9195948]; CCR3 (HPRD) [PMID 9005985]; CCR5 (DIP/HPRD) [PMID 9468473, 10477718]; CXCL10 (IntAct/BioGRID) [PMID 28381538]; CXCL11 (IntAct/BioGRID) [PMID 28381538]; CXCL17 (IntAct/BioGRID) [PMID 28381538]; CXCL2 (IntAct/BioGRID) [PMID 28381538]; CXCL6 (IntAct/BioGRID) [PMID 28381538]; CXCL8 (IntAct/BioGRID) [PMID 28381538]; ESRRB (IntAct) [PMID 33179750]; ESRRG (IntAct) [PMID 33179750]; GABPA (IntAct) [PMID 33179750]; HSF5 (IntAct) [PMID 33179750]; MMP3 (HPRD) [PMID 12149192]; NFIA (IntAct) [PMID 33179750]; NFIB (IntAct) [PMID 33179750].
CCL8 interacts with NFIC (IntAct) [PMID 33179750]; NFIX (IntAct) [PMID 33179750]; PPBP (IntAct/BioGRID) [PMID 28381538]; VCAN (BioGRID/HPRD) [PMID 11083865]; XCL2 (IntAct/BioGRID) [PMID 28381538]; ZDHHC15 (IntAct) [PMID 33179750]; ZDHHC5 (IntAct) [PMID 33179750]; ZDHHC7 (IntAct) [PMID 33179750]; ZDHHC9 (IntAct) [PMID 33179750]; ZNF524 (IntAct) [PMID 33179750]; ZNF622 (IntAct) [PMID 33179750]; ZNF710 (IntAct) [PMID 33179750].